# HDAC6 K562 hg19

Organism: Homo sapiens
Source: Enrichr library ENCODE TF ChIP-seq 2015
Set type: target genes near binding peaks of a transcription factor in ChIP experiments
Resource: http://genome.ucsc.edu/ENCODE/downloads.html

Genes (2000):
AADACL3 AAR2 ABCA5 ABCB11 ABCG2 ABHD17B ABHD8 ABT1 ABTB1 ABTB2 ACAA2 ACAD10 ACAT1 ACBD3 ACIN1 ACO1 ACOT11 ACOX3 ACSL3 ACTL6A ACTR10 ACTR2 ACTR5 ACY3 ADAM10
ADAM22 ADAM5 ADAMTS5 ADARB2 ADAT1 ADAT3 ADCY10 ADCY8 ADNP2 ADPRM ADPRS AEN AFF4 AFG2B AFG3L2 AFTPH AGAP2 AGK AGPAT4 AGPAT5 AGXT AHI1 AHI1-DT AHSG AIG1
AJUBA AK1 AK2 AKAP8L AKAP9 ALDH2 ALDOC ALG1 ALG14 ALG2 ALG9 ALKBH4 ALKBH7 ALX4 AMDHD2 AMZ2 AMZ2P1 ANAPC10 ANAPC16 ANGEL2 ANGPT1 ANKDD1A ANKRA2 ANKRD16 ANKRD42
ANKRD49 ANKRD50 ANKRD62P1-PARP4P3 ANKS1A ANLN ANO5 ANP32B ANP32E ANXA7 ANXA9 AOPEP AP2M1 AP3B1 AP3S1 AP4S1 API5 APPBP2 ARFGAP1 ARFGEF2 ARHGAP10 ARHGAP24 ARHGAP33 ARHGDIA ARHGEF18 ARL14EP
ARL6IP5 ARMC10 ARMH1 ARPC2 ARPC3 ARRDC3 ASAP3 ASCC3 ASF1B ASIC1 ASIP ASXL2 ATAD2 ATF4 ATF7 ATF7IP2 ATG12 ATG4A ATG4B ATG5 ATG9A ATM ATP2C1 ATP5F1C ATP5MC1
ATP5PD ATP6AP1 ATP6V1C1 ATP6V1D ATP6V1E1 ATP6V1G2 ATP8A2 ATP8B1 ATPAF1 AUH AUNIP AUP1 AURKB AZIN1 B3GAT3 B3GNT1 B3GNT4 BAG2 BAG5 BATF2 BAZ1B BBS4 BBS5 BBX BCAS3
BCAT1 BCDIN3D BCL2L13 BCL2L2 BCL2L2-PABPN1 BDNF-AS BET1 BFAR BICDL3P BIRC3 BLOC1S6 BMAL2 BNIP1 BPNT1 BRAP BRCA1 BRCA2 BRD4 BRICD5 BRME1 BRMS1 BSG BST2 BTAF1 BTBD17
BTK BTN2A2 BUB1B BUD13 C11ORF48 C11orf65 C12orf57 C15orf61 C17orf100 C17orf75 C19orf33 C19orf53 C1D C1QL4 C2orf69 C3orf38 C4orf36 C5orf34 CA9 CADPS2 CAGE1 CALM1 CALR3 CAMLG CASC16
CASKIN1 CASP8AP2 CASZ1 CAT CATIP CAVIN1 CBLN3 CBR3 CBX8 CC2D1A CC2D2B CCAR1 CCDC134 CCDC137 CCDC152 CCDC18 CCDC43 CCDC50 CCDC57 CCDC62 CCDC66 CCDC7 CCDC77 CCL18 CCL24
CCN1 CCNC CCNG1 CCP110 CCSAP CCSER2 CCT4 CCT6A CCT8 CD2BP2 CD37 CDADC1 CDC37L1 CDC6 CDCA5 CDH18 CDIPT CDK10 CDK12 CDK20 CDK2AP2 CDK4 CDK5RAP1 CDYL2 CEBPA
CELF1 CENPBD1P CENPF CENPL CENPP CENPW CEP162 CEP19 CEP295 CEP43 CEP44 CEP57 CEP83 CERS5 CERT1 CES2 CFAP210 CFAP298 CFAP410 CFI CFL1P1 CHAF1B CHD6 CHD8 CHD9
CHERP CHMP1B CHRDL1 CHST13 CIAO2B CIAPIN1 CIBAR1 CIDEA CIDECP1 CIMIP6 CIP2A CKS2 CLASP2 CLDN4 CLDND2 CLEC16A CLK4 CLNS1A CLPP CLTC CMPK2 CMTM3 CMTM7 CNBP CNEP1R1
CNN2 CNOT1 CNOT7 CNOT9 CNPY3 CNPY4 COA1 COA4 COG4 COG7 COG8 COIL COL4A1 COMMD2 COMMD7 COP1 COPB1 COPS4 COQ10B COQ3 COQ9 CORO1C COX16 COX7B COX7C
COX8A CP CPNE5 CPO CPSF6 CRADD CRCP CREB3L3 CREB3L4 CRK CRLF3 CRYL1 CSE1L CSNK1A1 CSNK2A1 CSNK2A2 CSPP1 CSRP1 CST3 CSTF2T CSTF3 CSTPP1 CTHRC1 CTNNB1 CTNNBL1
CTU1 CUTC CWC15 CWC25 CXCL1 CXorf38 CYCS CYFIP1 CYLD CYP2U1 CYP4X1 CYRIB DAD1 DARS1 DARS2 DBF4B DBP DBT DCAF10 DCAF16 DCP1A DCP1B DCP2 DCPH1 DCTN5
DCTN6 DCTPP1 DDA1 DDX1 DDX11L2 DDX17 DDX19A DDX19B DDX46 DDX5 DDX55 DDX60L DEF6 DEFB115 DEFB124 DEMA1 DENND5A DEPDC1B DEPDC4 DEPDC7 DEPP1 DESI1 DESI2 DET1 DFFB
DGUOK DHDDS DHDH DHX40 DHX57 DIDO1 DIMT1 DIRAS2 DIXDC1 DKC1 DLEU2 DLGAP2 DLST DMAP1 DMRTB1 DNAAF10 DNAH14 DNAJA3 DNAJC1 DNAJC16 DNAJC19 DNAJC2 DNAJC22 DNAJC27-AS1 DNAJC6
DNAJC8 DNAJC9 DNASE2 DNTTIP1 DNTTIP2 DPM1 DPY19L1 DPY19L4 DRAM2 DRD1 DSC2 DSCR4 DSCR9 DSN1 DSP DTWD1 DUS1L DUS4L DUSP3 DYNC2H1 DYNC2I2 DYNLT1 DYRK3 E2F5 E2F8
EAF1 EARS2 ECHDC3 ECI1 EDC4 EDF1 EEF1DP3 EFCAB12 EFCAB13 EFTUD2 EHMT1 EID1 EID2B EIF1 EIF1AX EIF2A EIF2AK1 EIF2B2 EIF2S1 EIF2S2 EIF2S3 EIF3A EIF3D EIF3F EIF3G
EIF4A2 EIF4G1 EIF4G3 EIF5B ELL2 ELOA ELP2 ELP3 EMC7 EME1 ENTPD4 ENY2 EOMES EP400P1 EPHX1 ERAL1 ERAP2 ERBB3 ERCC6L ERCC6L2 EREG ERI3 ERICH1 ERMP1 ERN1
ERP29 ESCO1 ESCO2 ESPL1 ESYT2 ETV7 EXD2 EXO1 EXOC1 EXOC4 EXOC7 EXOSC3 EXOSC9 EXTL2 EYA3 EZR FAAP100 FABP5P3 FAM117A FAM120B FAM151B FAM162A FAM220A FAM227B FAM229B
FAM24B FAM24B-CUZD1 FAM43A FANCA FANCD2 FANCI FANCM FAS FASTKD1 FASTKD4 FAXC FAXDC2 FBXL13 FBXL19-AS1 FBXL9P FBXO15 FBXO31 FBXO4 FBXO45 FBXW9 FDX2 FECH FGD4 FGF18 FHIP1B
FHIT FIS1 FKTN FLVCR1 FOXK2 FRG1 FSCN3 FSD1L FST FTH1 FUNDC2 FXYD5 FZD1 G3BP2 G6PC3 GABRE GADD45B GALNT12 GALNT5 GANAB GAREM1 GAS2L3 GATAD1 GDPD2 GEMIN7
GFM1 GFPT1 GFRA3 GGA2 GHRH GID4 GIMAP5 GINS1 GINS4 GIT2 GLE1 GLG1 GLMN GLYATL1 GMCL1 GNB4 GNG5 GNPDA2 GNS GOLGA4 GOLGB1 GOLM2 GON4L GOPC GORAB
GORASP1 GOSR2 GPAM GPATCH3 GPD1 GPN2 GPR151 GPR155 GRAMD1C GRIN2A GRPEL2 GTF2A2 GTF2B GTF2F2 GTF2H5 GTF3C3 GTPBP4 GTSF1 GYG1 H1-6 H2AC1 H2AC11 H2BC4 H2BC8 H3-3B
H4C11 H4C12 HACD2 HAPSTR1 HAS3 HASPIN HAUS2 HAUS5 HAUS6 HBP1 HBQ1 HBS1L HCFC2 HCK HEATR5A HEATR6 HECA HECTD1 HEXA-AS1 HEXIM1 HGSNAT HIBADH HIGD2B HLA-E HMCES
HMGN4 HNMT HNRNPA3 HNRNPAB HNRNPF HNRNPUL2 HNRNPUL2-BSCL2 HOPX HPD HPS5 HSD17B11 HSPA13 HSPE1 HSPE1-MOB4 HTR3A HTT HUS1 HUWE1 IBA57 ICA1L ICOSLG IDE IDH3B IDH3G IDI1
IDI2-AS1 IDS IER3IP1 IFNGR1 IFRD1 IFT172 IFT25 IGBP1 IGSF3 IK IKBKG IL11RA IL20RA IL23A IL6R IMMT IMPA1 INCENP INKA2 INMT INMT-MINDY4 INO80 INO80B INO80B-WBP1 INPP5F
INPP5K INTS10 INTS15 INTS5 INTS8 INTS9 IPO4 IPO8 IPPK IQCF4P IRAG1-AS1 IRS2 IRX5 ISOC2 ITGA6 ITSN1 IVNS1ABP JRK JUP KANSL2 KAT2B KAT6A KATNBL1 KATNIP KCNC4
KCNE3 KCNH4 KCNN3 KCNQ1OT1 KCTD10 KCTD12 KCTD19 KDM3B KDM4A KDM5B KHNYN KIAA1217 KIAA1328 KIAA1586 KIAA1958 KIDINS220 KIF14 KIF23 KIF3A KIF9 KIF9-AS1 KIFBP KLB KLC2 KLHDC1
KLHL18 KLHL26 KLHL28 KLHL41 KLHL6 KLHL7 KNL1 KPNA2 KPNB1 KRR1 KRT8 KRT84 KRTAP10-4 KRTAP13-1 KRTAP19-7 KRTAP6-1 KRTCAP2 LACRT LACTB LARS1 LASP1 LATS1 LBP LCORL LDHB
LEMD3 LEPROT LGALS3 LGALS8-AS1 LGR4 LIG3 LIMD1 LIMK2 LIN37 LIN7C LINC00254 LINC00486 LINC00526 LINC00574 LINC02716 LLPH LMCD1 LOC100128640 LOC100129387 LOC100129518 LOC100130581 LOC100130700 LOC100131067 LOC100131564 LOC100132273
LOC100133957 LOC100288069 LOC100288846 LOC100289178 LOC100306951 LOC100505687 LOC100505876 LOC100505894 LOC100506023 LOC100506071 LOC100506305 LOC100506462 LOC100506599 LOC100506801 LOC100506844 LOC100506874 LOC100507003 LOC100507053 LOC100507156 LOC100507194 LOC100507246 LOC100507266 LOC100507462 LOC100507501 LOC100507557
LOC100507564 LOC100859930 LOC127841 LOC146481 LOC147727 LOC148189 LOC151174 LOC254128 LOC257358 LOC257396 LOC283922 LOC286059 LOC286135 LOC339290 LOC375190 LOC387647 LOC399815 LOC400794 LOC401397 LOC401980 LOC439949 LOC440600 LOC442421 LOC643387 LOC644656
LOC645212 LOC645431 LOC645513 LOC646214 LOC678655 LOC728724 LOC728730 LOC728739 LOC729013 LOC729852 LONP2 LPAR5 LRCH4 LRGUK LRIF1 LRIG2 LRPPRC LRRC36 LRRC40 LRRC41 LRRC46 LRRC57 LRRC59 LRRCC1 LRRFIP2
LRRK1 LSM1 LYPD6 LYRM2 MAD2L1 MADD MAEA MAGEH1 MAGI3 MAGOH MAGOHB MAK MAK16 MALSU1 MALT1 MANEA MANEAL MAP1LC3B MAP2K2 MAP2K5 MAP4 MAPK1IP1L MAPK6 MAPKAP1 MAPKAPK5-AS1
MARCHF3 MARCHF7 MARCKSL1 MBTPS2 MC1R MCCC1 MCCC2 MCHR1 MCU MDP1 MDS2 ME1 MECR MED21 MED23 MEDAG MEGF10 MEIS2 MEP1A METAP1D METAP2 METTL14 METTL18 METTL2B METTL6
MFAP3 MFN1 MFSD12 MGRN1 MICU1 MICU2 MIEN1 MIIP MINDY2 MINDY3 MIOS MIPOL1 MIR150 MIR1538 MIR1539 MIR3175 MIR3188 MIR3189 MIR323A MIR3621 MIR3655 MIR378D2 MIR382 MIR3939 MIR4294
MIR4309 MIR4453HG MIR4519 MIR4664 MIR4669 MIR4672 MIR4674 MIR4683 MIR484 MIR508 MIR548A1 MIR570 MIR596 MIR632 MIR645 MIR758 MISO1 MKNK2 MKRN2 MLF2 MLH3 MLNR MMGT1 MMP14 MOAP1
MOB1B MOCS2 MON2 MORN5 MPP2 MPP3 MPPE1 MPPED2 MPV17 MRAP2 MRM2 MRPL10 MRPL15 MRPL20 MRPL21 MRPL24 MRPL27 MRPL32 MRPL33 MRPL39 MRPL44 MRPL46 MRPL55 MRPL58 MRPL9
MRPS10 MRPS11 MRPS14 MRPS15 MRPS16 MRPS21 MRPS25 MRPS30 MRPS5 MS4A5 MSH4 MT1E MT1L MT1X MT3 MTCH2 MTERF1 MTERF3 MTF2 MTHFD1 MTIF2 MTMR6 MTMR9 MTREX MTRF1L
MTRFR MUL1 MVD MYBPC1 MYLIP MYNN MYO3B MYO6 MYSM1 N4BP2L2 NAA50 NABP1 NAGK NAGPA NANP NAPEPLD NAXD NBN NBPF3 NCEH1 NCKAP1L NCKIPSD NCLN NCR1 NDE1
NDRG1 NDRG3 NDUFA12 NDUFA13 NDUFA2 NDUFA3 NDUFA6 NDUFA8 NDUFAF1 NDUFAF3 NDUFAF6 NDUFB6 NDUFB9 NDUFS4 NDUFV1 NECAB1 NECAP2 NEIL2 NEK6 NELL1 NEMP2 NENF NEU3 NEURL2 NFAT5
NFIL3 NFKBIL1 NFS1 NFXL1 NGFR NGRN NHP2 NIN NIPAL3 NIPSNAP3B NIT1 NKAPP1 NKX3-2 NME6 NMT1 NOC4L NOL11 NOL8 NOL9 NOP14-AS1 NOP2 NOP53 NOP58 NOS1 NOSIP
NPHP1 NPY1R NR1H4 NR4A1 NRG2 NSL1 NSMCE1 NSMCE3 NSMCE4A NTMT1 NTRK1 NUBP1 NUDCD2 NUDT1 NUDT3 NUP107 NUP155 NUP54 NUP62 NUP85 NXF1 NXPH3 OCIAD1 ODAD3 ODR4
OFD1 OGDH OGFOD3 OGG1 OIP5 OPA1 OPA3 OR10S1 OR13H1 OR1G1 OR2M2 OR2M4 OR4D6 OR51B5 OR51I1 ORC1 ORC2 ORC5 OSBPL3 OSR2 OTUD5 OTUD7B OVCA2 OXNAD1 P2RY8
P3H1 PABPC1 PADI2 PAF1 PAICS PAK2 PAK4 PALB2 PAPSS1 PAQR3 PAQR6 PAQR7 PARD6B PARK7 PARL PARN PARP1 PBDC1 PC PCCA PCCB PCDH1 PCDH7 PCDHB1 PCDHGA1
PCLAF PCSK5 PCSK9 PCYOX1L PCYT1B PDCD6 PDCL3 PDHB PDHX PDK4 PDLIM5 PDZD2 PEBP1 PEX13 PEX26 PEX6 PFAS PFDN2 PFKFB2 PGAP3 PGBD2 PHACTR4 PHAX PHF13 PHKB
PHOSPHO2 PHOSPHO2-KLHL23 PIBF1 PIK3C3 PIN4 PINK1 PINX1 PKD2L2 PKIB PKP3 PLD1 PLEKHF2 PLEKHH1 PLGRKT PLK3 PLPBP PLS1 PLSCR3 PMM2 PMPCB PNO1 PNP PNPLA4 PNRC1 PNRC2
POLA1 POLD3 POLE2 POLG POLG2 POLR1E POLR1F POLR1G POLR2B POLR2E POLR2K POLR3C POLR3F POP1 POT1 POU6F2 PPA2 PPDPF PPHLN1 PPID PPIL1 PPIL4 PPIL6 PPM1D PPM1E
PPME1 PPP1R12C PPP1R14D PPP1R15B PPP1R16B PPP1R1C PPP1R37 PPP1R8 PPP2R1B PPP2R3C PPP4R3B PPRC1 PPWD1 PRDM13 PRDX3 PREB PRELID3A PREP PREPL PRIMPOL PRKAR2B PRKG1 PRKRIP1 PRMT2 PRMT7
PRMT9 PROCR PROSER1 PROSER2 PRP4K PRPF18 PRPF19 PRPF6 PRPS2 PRPSAP2 PRR13 PRRC2C PRSS16 PRTFDC1 PSENEN PSIP1 PSMA8 PSMC2 PSMD10 PSMD12 PSMD3 PSME3 PSTK PSTPIP2 PTCD1
PTCD2 PTDSS1 PTGES2 PTGES3 PTH2R PTK7 PTPN6 PTS PUM1 PUS1 PUS3 PVR PWP1 PYCR2 QRSL1 QTRT2 RAB11A RAB14 RAB21 RAB23 RAB29 RAB2B RAB3GAP2 RAB40A RAB4B
RAB4B-EGLN2 RABEPK RABGEF1 RABGGTA RABL2A RACK1 RAD23B RAD51 RAD52 RAD54B RAD9B RALGAPB RANBP2 RANBP6 RAP1A RAP1B RAP2B RAPGEF6 RARS1 RASGRP1 RASSF6 RBAK RBAK-RBAKDN RBBP6 RBKS
RBM12B RBM17 RBM25 RBM27 RBM4 RBM41 RBM48 RBP4 RC3H2 RCC1 RCE1 RELCH RELL2 RELN RETSAT REXO4 RFC1 RFC2 RFT1 RFXANK RGS2 RGS5 RGS9BP RHOBTB3 RIC1
RIF1 RIMOC1 RIOK2 RIT1 RLF RLN3 RMDN3 RMND1 RNASEH1 RNASEH1-DT RNASET2 RND1 RNF11 RNF121 RNF122 RNF141 RNF149 RNF166 RNF169 RNF182 RNF20 RNF25 RNF34 RNF43 RNH1
RNMT ROCK1P1 ROMO1 RPAP2 RPF2 RPGR RPGRIP1L RPL11 RPL13 RPL21 RPL21P28 RPL24 RPL26 RPL26L1 RPL28 RPL29 RPL3 RPL30 RPL36 RPL7 RPL9 RPLP1 RPP30 RPRD1A RPS10
RPS10-NUDT3 RPS11 RPS12 RPS15 RPS15A RPS19 RPS2 RPS20 RPS23 RPS25 RPS27 RPS3A RPS6 RPS6KB1 RPS6KC1 RPS8 RPSA RPUSD3 RRAGA RRM2 RSF1 RSL24D1 RSPRY1 RSU1 RTKN2
RTL8A RTN3 RTN4IP1 RUBCN RUVBL1 RWDD1 RWDD2A RWDD2B SAMD5 SAR1A SCAMP2 SCAMP3 SCAMP4 SCG3 SCG5 SCNM1 SCO1 SDC4 SDF2 SDHAF2 SDHAF4 SDHAP3 SDHC SEC24C SEC31A
SEC61B SEC61G SECISBP2 SECISBP2L SELENBP1 SELENOW SEMA3C SEPSECS SEPTIN12 SEPTIN7 SEPTIN7P2 SERPINA11 SERPINB9 SERPINE1 SERPINE3 SETDB2 SETX SF3A2 SF3B5 SFXN4 SGK3 SGO2 SGSM3 SGTB SH3GL3
SHISA7 SHISA9 SHMT1 SHPK SIKE1 SIM2 SIRT1 SIRT2 SIRT3 SLC12A2-DT SLC12A6 SLC13A4 SLC16A10 SLC16A4 SLC1A5 SLC25A16 SLC25A19 SLC25A28 SLC25A3 SLC25A30 SLC25A36 SLC25A39 SLC25A46 SLC25A6 SLC26A10P
SLC30A5 SLC30A6 SLC35D1 SLC35E3 SLC35G2 SLC38A9 SLC39A1 SLC39A11 SLC39A6 SLC3A2 SLC51B SLC60A2 SLC71A3P SLC7A11 SLC7A6OS SLIT2 SLX4IP SMAD4 SMAD5 SMAGP SMAP2 SMARCA4 SMG5 SMIM14 SMIM15
SMIM8 SMTN SMU1 SMYD2 SMYD5 SNAI3-AS1 SNAPC1 SNAPIN SNHG10 SNHG15 SNHG29 SNHG3 SNHG32 SNHG5 SNORA16A SNORA17A SNORA17B SNORA54 SNORD139 SNORD1B SNORD37 SNORD46 SNORD55 SNORD64 SNORD99
SNRNP48 SNRPD2 SNRPF SNTB2 SNX11 SNX14 SNX15 SNX18 SNX25 SNX30 SNX4 SOCS4 SPART-AS1 SPAST SPATA2 SPATA33 SPATC1L SPATS2 SPECC1L SPHK2 SPI1 SPIDR SPNS1 SPOCK2 SPOP
SPOUT1 SPRYD4 SRBD1 SRD5A2 SREK1 SRFBP1 SRSF10 SRSF11 SRSF5 SRSF9 SSR1 SST ST20 ST6GALNAC1 ST7-AS1 STARD4 STARD7 STAT6 STAU2 STEEP1 STIL STK11IP STK36 STK38L STMN1
STN1 STOML1 STRADB STRAP STT3B STX16 STX16-NPEPL1 STX5 STXBP3 SUB1 SUCLA2 SUMF2 SUPT4H1 SUSD1 SUSD4 SVIL SWI5 SYCE2 SYF2 SYMPK SYNCRIP SYNE3 SYNRG SYP SYTL1
SYTL2 TACO1 TAF11 TAF12 TAF1B TAF1D TAF2 TAF7 TAF9B TASP1 TATDN1 TATDN3 TBC1D2 TBCA TBL3 TCERG1 TCF15 TCIRG1 TCP11L1 TCTN3 TDP2 TEDC1 TEKT4P2 TEP1 TERB2
TFAM TGDS TGFB1 TGIF2 THAP11 THAP3 THAP9 THOC1 THOP1 THSD1P1 TIA1 TIFA TIGAR TIGD7 TIMM17A TIMM29 TIMM44 TIPARP TLX1NB TM9SF1 TMC3 TMED7 TMED7-TICAM2 TMEM101 TMEM109
TMEM116 TMEM117 TMEM126A TMEM143 TMEM145 TMEM14B TMEM160 TMEM161B TMEM170A TMEM205 TMEM213 TMEM242 TMEM243 TMEM35B TMEM39A TMEM41A TMEM44 TMEM45A TMEM50A TMEM60 TMEM91 TMEM94 TMEM9B TMPO TMSB10
TMX1 TNFAIP8 TNFRSF10B TNFSF9 TOB2 TOMM5 TOMM6 TOP1MT TOP6BL TOR1A TOR1AIP2 TOR2A TOR4A TP53BP1 TP53TG5 TPCN1 TPD52L2 TPP2 TPX2 TRA2A TRAF5 TRAF6 TRAPPC10 TRAPPC12 TRAPPC14
TRAPPC2 TRAPPC2L TRAPPC3 TRAPPC8 TRIM4 TRIM41 TRIM55 TRIM59 TRIM62 TRIP4 TRIT1 TRMT11 TRMT13 TRMT1L TRMT44 TRMT61B TSGA10 TSLIG2 TSPYL2 TTC21A TTC27 TTC29 TTC4 TTC8 TTI1
TTPAL TUBB2A TUBB6 TUBE1 TUBG1 TUBGCP6 TUFM TXN TXNDC11 TXNDC9 TYMSOS TYW1 TYW1B TYW2 UAP1L1 UBA2 UBA6 UBAP2 UBE2A UBE2B UBE2D1 UBE2D2 UBE2D4 UBE2J1 UBE2K
UBE2N UBE2T UBE2V2 UBE3B UBE3D UBE4A UBE4B UBLCP1 UBP1 UBQLN1 UBR1 UBR2 UBXN8 UCHL5 UFL1 UFM1 UFSP2 UGDH UGGT1 UGGT2 UHRF1 UNC13B UNC45A UPF3A UQCR10
UQCRC2 UQCRH URB1 URGCP USB1 USE1 USF1 USO1 USP24 USP36 USP38 USP39 USP48 USP51 USP8 UTP20 UTP23 UTP25 UTP6 UTS2B UVSSA VASP VCP VEZT VILL
VMA21 VPS13B VPS28 VPS29 VPS33A VPS33B VPS37A VPS37C VPS4A VPS4B VPS53 VSIR VTA1 VTI1B VTRNA1-1 VTRNA1-2 VTRNA1-3 VTRNA2-1 WAC WARS2 WAS WDHD1 WDR18 WDR26 WDR3
WDR75 WDR82 WDSUB1 WDTC1 WFDC3 WIPF2 WIPI2 WNT2 WRAP53 WTAP WWC2 XBP1 XKRX XPNPEP3 XRN1 XRN2 YAE1 YARS1 YIPF6 YJU2 YKT6 YLPM1 YME1L1 YRDC YWHAG
YWHAZ YY1 ZBTB11 ZBTB26 ZC3H10 ZC3H12B ZC3H6 ZCCHC10 ZCCHC17 ZCCHC3 ZCCHC4 ZCCHC8 ZCCHC9 ZCRB1 ZDHHC14 ZDHHC20 ZFAND1 ZFYVE1 ZFYVE26 ZHX1-C8orf76 ZIC2 ZMAT5 ZMPSTE24 ZMYM1 ZMYM5
ZNF10 ZNF17 ZNF18 ZNF195 ZNF197 ZNF2 ZNF200 ZNF207 ZNF221 ZNF226 ZNF234 ZNF25 ZNF254 ZNF263 ZNF266 ZNF271P ZNF280D ZNF285 ZNF30 ZNF318 ZNF322 ZNF324 ZNF326 ZNF33B ZNF347
ZNF362 ZNF394 ZNF408 ZNF438 ZNF440 ZNF45 ZNF497 ZNF503-AS2 ZNF507 ZNF510 ZNF512 ZNF526 ZNF527 ZNF530 ZNF541 ZNF552 ZNF564 ZNF57 ZNF571 ZNF573 ZNF587 ZNF589 ZNF621 ZNF623 ZNF630
ZNF638 ZNF653 ZNF660 ZNF669 ZNF684 ZNF689 ZNF69 ZNF695 ZNF701 ZNF708 ZNF714 ZNF75A ZNF770 ZNF780A ZNF784 ZNF789 ZNF8 ZNF805 ZNF84 ZNF845 ZSCAN21 ZSCAN30 ZSCAN32 ZSCAN9 ZSWIM3
